# 4-Hydroxychalcone

Organism: Homo sapiens
Source: DSigDB
Evidence: PubChem bioassay activity

Targets (6):
- SENP6 (SUMO specific peptidase 6)
- FGF22 (fibroblast growth factor 22)
- CASP3 (caspase 3)
- SENP7 (SUMO specific peptidase 7)
- GFER (growth factor, augmenter of liver regeneration)
- SENP8 (SUMO peptidase family member, NEDD8 specific)
